Organism: Homo sapiens
Source: ChIP-Atlas target genes
Method: ChIP-seq peaks within 1 kb of the transcription start site, averaged over public experiments; at most 1,000 genes are listed

Genes ranked by mean peak score (650):
WDR74, TTI2, SIRT4, POLDIP3, PARP2, C12orf57, MTRNR2L8, H4C15, H4C14, TMEM259, MTRNR2L2, CCDC80, H1-2, H4C12, H2BC21, H2AC21, H2AC20, H4C5, H2BC5, H2AC19, H2AC18, H1-4, H4C11, H2BC4, H2AC6,
H4C3, H2BC12, H2AC12, H3C2, ZNFX1, H4C4, MRPS18B, HNRNPH1, H3C3, H2BC11, H2AC11, EEF1A1, AMPD3, CCDC107, H3C8, H2BC8, H2AC8, H4C8, RPS6, GSTA4, MED16, H4C2, SFT2D2, H3-3B, H4C1,
H3C1, RPS27, H3C15, H3C14, SRSF3, MT2A, SRSF6, H1-3, HNRNPA2B1, CBX3, DDX3X, BTG1, NPM1, TRAF7, NUFIP2, HSP90AB1, SRSF2, MFSD11, IER5, ZBTB37, MT1E, TUBB4B, FUS, RPS12, H2BC14,
H2AC14, FOXP1, RPLP1, HEXIM1, SRSF7, CCNL1, ZFP36L1, AMD1, H2BC17, H2AC17, H1-5, GADD45B, H3C13, H2BC18, RPLP0, H3C4, H2AX, SLC3A2, H2BC12L, TAF1D, BKGD, H2BC13, H2AC13, TAGLN2, SFPQ,
B2M, RPL22L1, DDX5, RPS2, HNRNPA1, H4C16, CBX5, EIF4G2, JUN, H2BC26, H2AC25, JUNB, EIF4A2, KMT2E, PRDX1, GTF2B, RPL41, RABGGTB, H3-7, CSKMT, C11orf98, RPL5, POLR3D, G3BP1, SFN,
H2BC15, H2AC15, RPS3A, PPIA, NXF1, TRA2B, LAMC2, HNRNPAB, TUBA1C, H2AC16, AREG, SRSF5, DNAJB4, TMEM183A, SKP1, RPL3, BCLAF1, NUCLEOLIN, NUP133, DESI2, SNRPE, H2AZ1, S100A13, H4C13, H3C11,
CHTOP, RPL10, HSPA1L, HSPA1A, HNRNPC, MAT2A, RPS14, GSK3B, ATF4, GAPDH, ENO1, EIF1, CACYBP, ZCWPW1, MEPCE, ZWILCH, RPL4, HSPA5, SLC39A10, RPS27A, CLHC1, RPS20, CALM2, FLRT3, OAZ1,
BRD2, PNRC1, DUSP1, EIF5, NOP58, NFX1, CLK1, RPL38, DNAJA1, APTX, MTR, MTRNR2L10, ZBTB4, POLR2A, POU2F3, HSPA1B, RPS4X, RPL36A-HNRNPH2, RPL36A, RBMX, BTK, TMEM69, GPBP1L1, THADA, CXCL8,
RPL12, LRSAM1, IFRD1, NABP1, CDK12, HMGCS1, SQSTM1, SAV1, RGPD2, RGPD1, NSRP1, XBP1, RPL14, H2BC7, H2AC7, CXCL2, RPSA, LAMB3, ARL6IP1, RPL37A, RPL36, TXNRD1, RSRP1, PBRM1, NFKBIZ,
GNL3, CYCS, SNX5, MGME1, WARS2, TNS4, IL1A, FAM53C, COA6, CDC25C, RPL13, HERPUD1, HMGB2, RPL9, LIAS, MTRNR2L9, HES1, H2AC4, RPL15, NSUN6, NKIRAS1, ARL5B, PSEN1, INTS6, HSPA8,
GLUL, USF1, PDXP, NUDCD2, HMMR, USP48, RPL17-C18orf32, RPL17, PPP1R15B, EIF3E, TRIM25, STARD13, CXCL1, TMA16, SECISBP2, EIF4A1, RCC1, PCF11, TM4SF1, SRP54, SLC25A3, SEC24A, FER, C19orf48P, YME1L1,
RPS15A, DCAF8, ALDH16A1, TTC14, TMEM87A, GANC, DRC8, CYP4F11, CALR, SLC25A44, PPP1R15A, CTNNB1, RPL24, SRSF10, VPS52, RPS18, ZNF574, UBC, NUCKS1, H2BC6, CXCL3, RPL27A, RNPS1, PPIP5K2, LDLR,
GIN1, CSNK1G3, TMEM18, RPS24, PSMD7, PCIF1, THG1L, HLA-E, KHDC4, PNRC2, CSTF3, SNRPD1, YWHAE, TMBIM6, MATR3, YBX3, ITFG2, ANAPC10, ABCE1, YJU2, RPS26, RACK1, IER3, PNP, LYRM4,
FARS2, RPL13A, RGS2, LUC7L2, FMC1-LUC7L2, FMC1, CFL1, SLC25A28, RPL6, RPL32, DDX39B, CKS2, CD55, TTC32, RPS13, LCMT2, MAPDA, ABL2, TNIP1, H3C10, ZC3H10, HDGF, TUBA1B, SLC25A6, PTMA,
H3C7, H2BC9, DARS2, CENPL, FASTKD4, PHF14, GABPB1, RPL21, NDRG1, UBAP2L, RPS8, RPL11, RBM12, EED, CPNE1, LTAP1, ASH1L, ANKLE2, TMEM74, RPL7, RDH10, INHBA, COMMD10, THNSL1, SOD2,
RPL37, PABPC1, ZNF207, SLC39A9, RBM14-RBM4, RBM14, IDI1, ERH, CCNG1, ZNF248, WRAP53, TP53, TMCO1, PBLD, KDM4C, HNRNPH3, H1-10, ARF4, SLC36A4, RPL23A, HDAC4, SRSF1, MCTP1, KRT5, USP42,
RPL35A, DRC9, HSPA9, UAP1, SLC7A11, SDCBP2, RPL7A, MED22, IRF1, ING1, DDX59, DDIT3, SLC5A6, NANP, HNRNPU, EFNB1, ATRAID, ZNF460, TAF9, SPHK2, RPL18, RAD17, MORF4L2, E2F3, AK6,
SEPTIN2, NASP, MDM4, KIF27, HDLBP, FOS, SNRPG, S100A10, RPS3, LRPPRC, FH, TAF15, NUDT2, KIF24, FLOT1, COX7A2, TARDBP, RNF139, PCNA, RPL34, PLK2, CLNS1A, USP53, RBM7, FDPS,
C11orf71, TFRC, COXFA4, HOMER1, CDK19, ANP32E, UFC1, SMC1A, SLC33A1, RIBC1, ARMC5, TOR1AIP1, RPS5, EIF2S2, DDX21, ALKBH2, ZNF687, RPL36AL, MGAT2, NUP42, MRPL45, CSE1L, XRN2, UBE2T, RPS16,
RPL10A, LUC7L3, CAV2, PMF1-BGLAP, PMF1, NUDT15, SEC61G, RPS29, SLC30A6, RFX3, RBM3, MSTO1, KNTC1, FSCN1, COQ7, CNBP, SNRPB, ZNF143, UBE2D3, NFKB2, DHPS, BTF3, TMED5, RPL26, RPL23,
NSMCE1, LENG8, IER5L, CCDC18, EMC2, ANXA5, TRA2A, RBM8A, PCM1, NFKBIA, NFE2L1, ZNF335, SLC9A8, RECQL, PTP4A1, GOLT1B, KICS2, BZW2, ANKMY2, UQCRC2, S100A6, RPS28, RPS15, NDUFA7, MAPK1IP1L,
CLTC, ZNF79, MRTO4, GORAB, EMC1, SLC38A2, SLC16A1, RPL31, POLE3, NOLC1, EIF3D, C9orf43, TCERG1, OAZ3, MRPL9, HNRNPDL, PRORP, PPP2R3C, TUFT1, MRPS24, ING5, ZNG1E, PTGR2, PDE7A, CITED2,
CCNB1, SFR1, RPL28, HSPA2, KANSL2, EIF3A, DYRK3, BPHL, PSMB2, NCOA7, MIA3, ID1, HCFC1, AKR1C1, TOMM20, EIF2AK3, ADRB2, NNMT, MRPS21, ZNF91, TM9SF4, IRF6, ARIH1, RBM25, PDE4D,
BEGAIN, RPS23, OGT, MTHFD2, CCNC, ATP6AP1L, SSBP1, RPL30, RMI1, PPM1B, MORC3, LIMA1, HNRNPK, HMGB1, CIRBP, SLC19A2, NUP214, SLC25A32, KLF7, HSPA4, DDIT4, DCAF13, ARL14EP, TGOLN2, POU2F1,
NACA, DRG1, MMADHC, H2BC3, AFF1, TIMM17A, DYNLT2, GOLGB1, ERMARD, ERCC6L2, RNF144B, PANK3, NOP16, HIGD2A, PITRM1, GHITM, DSE, DIMT1, HEXIM2, RUMY3, CREBZF, AGTRAP, WDR89, PHB2, OAT,
DSTYK, RPTOR, ILF3, SIX5, SRRM1, RAB30, ZNF2, ZNF565, ZNF146, ZFAND5, RAD50, SRP9, KPNA4, JPT1, DDX50, AZIN1, FUBP1, DUS3L, HIPK3, ARF6, ANKRD17, ZNF121, UBE2Z, PDCD6IP, DDX19A

Factor: SNAPC1 (small nuclear RNA activating complex polypeptide 1)
